Organism: Homo sapiens
Source: ChEA3 tissue library, breast
Content: genes co-expressed with the factor in samples of this tissue

Co-expressed genes (300):
DUS1L ZNF787 ZNF205 RFNG CEP131 STK11 NR2F6 MCRIP1 SSBP4 FBXW5 FAM89B TMEM238 METTL26 CTXN1 SCRIB ANTKMT OGFR CC2D1A FASTK PWWP2B DVL1 TAF6L IER5L FAAP100 OXLD1
CHTF18 ZNF524 ZNF865 MIIP VWA1 BBC3 CSNK1G2 INAFM1 MIB2 ZNF316 C1orf159 CLASRP NME3 COMTD1 PPP1R37 GIPC1 HAGHL HGS ZNF358 PRR7 SLX1A FBRSL1 UBALD1 SLC33A2 ADCK5
SF3A2 SHARPIN SLC75A1 MCRIP2 MACROD1 BBLN ZFTRAF1 PTOV1 DPP7 PGLS EVI5L FAHD2CP SAMD1 PGAP6 ZNF768 GLI4 LRRC45 RABL6 PHPT1 MEX3D KIFC2 ABHD16B RHBDF1 MTA1 KCTD13
DCAF15 HMG20B SMARCA4 HIP1R B4GALNT4 CPTP RAB40C SIRT6 PAXX AKAP8L ROGDI FBXL15 TP53I13 NOXA1 CITED4 ACAP3 ZNF653 DAPK3 GPS1 CTBP1 NPDC1 SLC25A29 RP11-83A24.1 SCAND1 PPP1R16A
PICK1 SLC38A10 ATP13A1 PNKP C8orf82 CAMSAP3 CAPN15 NAPRT NOXO1 RHOT2 AGAP3 COPE PRSS8 PFKL RAB24 LZTS2 FBXL19 TCEA2 PPP1R12C C1orf122 BTBD2 TMEM259 SH2B2 ZNF444 CLDN3
ABHD17A SPPL2B SNAPC4 MAP2K7 ATAD3B ARVCF H1-10 STRN4 HSF1 TRABD PIGQ DDAH2 PIAS4 ENDOG BICDL2 TMUB1 CYBA FKBP8 ATG4B WASH7P ZNF775 GPSM1 SCAF1 IL34 BRF1
ARHGEF10L CDC42EP5 ZNF579 HEXD METRN CCDC106 ENKD1 ARFGAP1 SSNA1 DECR2 RABEP2 SLC2A4RG TRMT1 BICRA UNC93B1 MZT2B GRAMD1A UPK3BL1 INTS11 HOOK2 RPUSD1 XAB2 STK25 ZFPL1 MBD3
ANKRD9 GCHFR TLE5 LMTK3 YJU2B PPP2R5B VPS9D1 SULT1A3 DUSP8 TMEM160 FBXO46 ZNF213 FAM156B ENTPD6 ZC3H3 SIRT7 ZBTB48 DMPK CAPN10 LRP3 KLC2 LRCH4 SCO2 GAA RCN1P2
DNAJC4 LEMD2 SIGIRR TELO2 PPP1R35 RP11-274B21.3 WFDC2 SLC25A10 IDUA ZNF598 NADK BRD4 DGKZ SBNO2 CCDC61 CIAO3 TBC1D10B ANKRD11 LIME1 ATP6V1B1 PRSS22 CCDC137 PIDD1 PIM3 CPSF1
LY6E CTU1 NR1H2 GET4 TRMT2A ANKRD36C IRF2BP1 SDF4 DHX34 CLCN7 STAP2 CCDC57 ZNF837 TYMP BCL3 GFUS WDR24 SIX5 MED25 EHMT2 GFER FPGS UCKL1 ARL6IP4 INPP5E
TAFAZZIN TEPSIN MRPL41 LMF1 ABCA7 SOX4 GPAA1 MPG PCYT2 FRMD8 TPGS1 NDUFB7 THOC6 ZBTB17 WASH3P CEBPB POLRMT NSMF TBL3 TPRA1 FZR1 DEFB1 TYK2 TAF1C SLC67A1
PAM16 RBCK1 PPDPF ISYNA1 TSR3 CCS KPTN EML3 CCDC159 STX10 GSDMD RING1 CRABP1 ANAPC2 MGRN1 JOSD2 SLPI B3GAT3 KMT5C IRX3 PRR22 PTGES2 LRFN4 TSC22D4 E4F1

Transcription factor: HES4 (hes family bHLH transcription factor 4)
